Chloro-APB hydrobromide
Homo sapiens, DSigDB

Evidence: ChEMBL activity

Targets (3):
- MPHOSPH8 (M-phase phosphoprotein 8): Potency 39810.7 nM
- KDM4E (lysine demethylase 4E): Potency 12589.3 nM; Potency 14125.4 nM
- GFER (growth factor, augmenter of liver regeneration): AC50 4735.0 nM
